negative regulation of DNA-templated transcription initiation
Canis lupus familiaris, Gene Ontology annotations

Any process that stops, prevents, or reduces the frequency, rate or extent of DNA-templated transcription initiation.

Identifier: GO:2000143
Synonyms: negative regulation of DNA-dependent transcription, initiation; negative regulation of DNA-templated transcription, initiation; negative regulation of initiation of DNA-dependent transcription; negative regulation of transcription initiation, DNA-dependent
Parent terms: is a negative regulation of DNA-templated transcription; is a regulation of DNA-templated transcription initiation
Regulates: negatively regulates DNA-templated transcription initiation
Child terms with annotated genes: negative regulation of transcription initiation by RNA polymerase II (4)
Aspect: biological process
Evidence codes: IEA electronic annotation

Genes annotated directly (1):
- THRA (thyroid hormone receptor alpha): involved in, IEA

Further genes annotated to more specific terms (3):
HMGB1, ZNF451, HEY2
